# PMC3063605__F1

Organism: Homo sapiens
Source: Harmonizome dataset PFOCR Pathway Figure Associations 2023
Set type: pathway

Simplified cartoon of PRR signaling in epithelial cells showing only the canonical pathway of NFKB activation and some of the key receptors, adaptors, and kinases involved (Pathway Figure Optical Character Recognition, )

Genes (11):
- TLR2 (toll like receptor 2)
- TLR6 (toll like receptor 6)
- TLR4 (toll like receptor 4)
- MYD88 (MYD88 innate immune signal transduction adaptor)
- TLR9 (toll like receptor 9)
- TLR5 (toll like receptor 5)
- DAP (death associated protein)
- TLR3 (toll like receptor 3)
- TLR7 (toll like receptor 7)
- TLR1 (toll like receptor 1)
- TLR8 (toll like receptor 8)

Study: PMC3063605
Link: https://pfocr.wikipathways.org/figures/PMC3063605__F1.html
